2-methyl-6-geranylgeranyl-1,4-benzoquinol methyltransferase activity
Arabidopsis thaliana, Gene Ontology annotations

Catalysis of the reaction: S-adenosyl-L-methionine + 2-methyl-6-geranylgeranyl-1,4-benzoquinol = S-adenosyl-L-homocysteine + 2,3-dimethyl-6-geranylgeranyl-1,4-benzoquinol + H+.

Identifier: GO:0102550
Parent terms: is a methyltransferase activity
Aspect: molecular function
Evidence codes: IEA electronic annotation

Genes annotated directly (1):
- APG1 (S-adenosyl-L-methionine-dependent methyltransferases superfamily protein): enables, IEA
